Organism: Homo sapiens
Source: DisGeNET, all sources
Class: Disease or Syndrome

Score below 0.1, mostly text-mined (7):
MIR451A AHR ARNT GABPA NFE2L2 SMARCA5 MIR99A

Disease: Chronic respiratory disease due to Mycoplasma gallisepticum
UMLS: C0276041
